PMC4636226-pone.0141171.s004.xls-Genes UP mRNA-Unnamed 25
Homo sapiens, Enrichr library Rummagene signatures

Study: PMC4636226
Set type: gene sets mined from supplementary tables of open-access papers
Resource: https://rummagene.com/

Labelled up (159):
TXNRD2, YBEY, SSR3, DHFR, PRDX4, FCRL3, PREB, METRN, SPCS2, RRM2, IDH2, TXNDC17, MX1, RHOB, NQO2, LYAR, DYNLL1, CKS2, IFI27L1, PTMS, SEC11C, ISG15, NME1, USP41P, HBA2,
CD8A, SPATS2L, FABP5P3, MZB1, CD74, ISG20, GBP5, MRPS18C, HSP90B1, HOPX, ERGIC2, H2AX, IRF7, FKBP2, IFI35, IGLL1, NME2P1, ACP5, HBE1, PSMA5, TXNDC15, DCPS, HSP90B2P, ROMO1, TMEM208,
H1-2, EAF2, PDLIM1, ISOC2, CTSW, NAA38, IFI44L, IFI44, GZMA, JCHAIN, TRIM69, ENO3, GZMB, DNAJB11, SDF2L1, MYCBP, PLEK, COMMD3, DUSP1, CENPK, FABP5, GSTM5, LMAN1, PLSCR1, STT3A,
USP18, GSTM1, FBXO6, DUSP2, CD38, APOBEC3G, PMAIP1, ABHD17A, ITM2C, TPST2, HELZ2, RNASEH2C, DHFR2, PRSS23, ANTKMT, NME2, OASL, PLPP5, APOBEC3H, UBE2J1, CD8B, PATL2, CD8B2, MLEC, SLC25A20,
MAP3K8, LAMP3, NDUFB6, TIGIT, PTTG1, MCM4, CD79B, TXNDC5, APOBEC3B, NUDT2, MAN1A1, CLPTM1L, PDIA4, GZMK, LAP3, SELENOH, APOBEC3F, CST7, TIMM10, SNRNP25, MCM5, GZMM, SLAMF7, SKA2, NME1-NME2,
KLRG1, PHPT1, IGLL5, SH2D1A, PTTG2, FCRL6, CHST12, UBE2S, KLRD1, CMPK2, LAG3, TCL1A, GZMH, CXXC5, IFI27, NKG7, APOBEC3D, MX2, PPIB, MYDGF, FKBP11, SUB1, CMC1, CRELD2, GMPPA,
LGALS3, BATF, IFI27L2, FCRL5, MIF, HBA1, P2RX5, PTTG3P, DNAJC1
